# ZNF283

Organism: Homo sapiens
Source: miEAA, miRTarBase mature

microRNAs (13):
hsa-miR-122-3p, hsa-miR-130b-5p, hsa-miR-1976, hsa-miR-335-3p, hsa-miR-4279, hsa-miR-4722-3p, hsa-miR-4753-3p, hsa-miR-6727-3p, hsa-miR-6747-3p, hsa-miR-6778-3p, hsa-miR-6809-3p, hsa-miR-877-5p, hsa-miR-942-5p
